Isopropyl2,5-dihydroxybenzoate
Homo sapiens, Probes & Drugs

Targets (6):
- CA1 (carbonic anhydrase 1): biochemical pActivity 6.01
- CA12 (carbonic anhydrase 12): biochemical pActivity 6.09
- CA14 (carbonic anhydrase 14): biochemical pActivity 6.08
- CA2 (carbonic anhydrase 2): biochemical pActivity 6.24
- CA7 (carbonic anhydrase 7): biochemical pActivity 6.08
- CA9 (carbonic anhydrase 9): biochemical pActivity 6.09
